Organism: Mus musculus
Source: miEAA, GO Annotations indirect mature

microRNAs (4):
mmu-miR-1192, mmu-miR-340-5p, mmu-miR-495-3p, mmu-miR-669d-5p

microRNA set: nuclear speck organization (GO:0035063)
